cholesterol transport
Homo sapiens, Gene Ontology annotations

The directed movement of cholesterol, cholest-5-en-3-beta-ol, into, out of or within a cell, or between cells, by means of some agent such as a transporter or pore.

Identifier: GO:0030301
Parent terms: is a sterol transport
Child terms with annotated genes: cholesterol transport involved in cholesterol storage (1); intracellular cholesterol transport (31); cholesterol efflux (24); reverse cholesterol transport (17); cholesterol import (6)
Aspect: biological process
Evidence codes: IBA biological aspect of ancestor; IDA direct assay; IEA electronic annotation; IMP mutant phenotype; ISS sequence or structural similarity; NAS non-traceable author statement; TAS traceable author statement

Genes annotated directly (22):
- ABCA1 (ATP binding cassette subfamily A member 1): involved in, IEA
- ABCA8 (ATP binding cassette subfamily A member 8): involved in, IMP PMID:29300488; ISS
- APOA1 (apolipoprotein A1): acts upstream of or within, IDA PMID:10559507
- APOA2 (apolipoprotein A2): involved in, IBA
- APOB (apolipoprotein B): involved in, IMP PMID:15308631; IMP PMID:2563166; IBA
- ARV1 (ARV1 fatty acid homeostasis modulator): acts upstream of or within, IDA PMID:20663892
- CAV1 (caveolin 1): involved in, TAS PMID:11294831
- CD36 (CD36 molecule (CD36 blood group)): involved in, IEA; ISS PMID:12376530
- CETP (cholesteryl ester transfer protein): involved in, IDA PMID:24293641; IEA
- LCAT (lecithin-cholesterol acyltransferase): acts upstream of or within, IDA PMID:10559507
- LDLR (low density lipoprotein receptor): involved in, IMP PMID:17142622; TAS (has start location blood; happens during blood circulation) PMID:20005821
- LDLRAP1 (low density lipoprotein receptor adaptor protein 1): involved in, NAS PMID:12451172
- MSR1 (macrophage scavenger receptor 1): involved in, IEA; ISS PMID:12376530
- NPC1 (NPC intracellular cholesterol transporter 1): involved in, IDA PMID:18772377; IEA
- NPC1L1 (NPC1 like intracellular cholesterol transporter 1): involved in, IMP PMID:17140581; IMP PMID:24336247; IEA
- NPC2 (NPC intracellular cholesterol transporter 2): involved in, IDA PMID:17018531; IDA PMID:18772377; IEA
- OSBPL2 (oxysterol binding protein like 2): involved in, IMP (has end location plasma membrane) PMID:30581148
- OSBPL5 (oxysterol binding protein like 5): involved in, NAS PMID:10588946
- STARD3 (StAR related lipid transfer domain containing 3): involved in, IDA PMID:28377464; IDA PMID:33124732; IBA
- STARD3NL (STARD3 N-terminal like): involved in, IBA
- VAPA (VAMP associated protein A): involved in, IDA PMID:33124732; IEA
- VAPB (VAMP associated protein B and C): involved in, IDA PMID:33124732; IEA

Further genes annotated to more specific terms (46):
ABCA5, ABCA7, ABCG1, ABCG4, ABCG5, ABCG8, APOA4, APOA5, APOC1, APOC2, APOC3, APOE, APOM, ARL8B, CES1, CLU, DCTN1, GRAMD1A, GRAMD1B, GRAMD1C, LIPC, LIPG, OSBP, OSBPL1A, PIP4K2A,
RAB7A, RELCH, RILP, SCARB1, SCP2, SERAC1, SOAT1, SOAT2, STAR, STARD4, STARD5, STX12, SYT7, TPCN2, TSKU, TSPO2, VPS4A, VPS51, VPS52, VPS53, VPS54
